Gene set: PC(o-20:1(11Z)/20:4(8Z,11Z,14Z,17Z))
Species: Homo sapiens
Database: Harmonizome dataset HMDB Metabolites of Enzymes
Link: http://www.hmdb.ca/metabolites/HMDB13444
Set type: metabolite
Association: protein-metabolite associations by manual literature curation
Measurement: association by literature curation

Genes (44):
- LPCAT2 (lysophosphatidylcholine acyltransferase 2)
- PLD1 (phospholipase D1)
- PLA2G2F (phospholipase A2 group IIF)
- ATP8A2 (ATPase phospholipid transporting 8A2)
- PLD2 (phospholipase D2)
- PLSCR4 (phospholipid scramblase 4)
- PLSCR3 (phospholipid scramblase 3)
- PLA2G4A (phospholipase A2 group IVA)
- ATP11A (ATPase phospholipid transporting 11A)
- ATP9A (ATPase phospholipid transporting 9A)
- ATP10A (ATPase phospholipid transporting 10A (putative))
- ATP10D (ATPase phospholipid transporting 10D (putative))
- PLA2G2C (phospholipase A2 group IIC)
- SGMS1 (sphingomyelin synthase 1)
- ATP8B4 (ATPase phospholipid transporting 8B4 (putative))
- PLA2G2D (phospholipase A2 group IID)
- LRAT (lecithin retinol acyltransferase)
- PLA2G12A (phospholipase A2 group XIIA)
- PLD3 (phospholipase D family member 3)
- CEPT1 (choline/ethanolamine phosphotransferase 1)
- PLA2G2A (phospholipase A2 group IIA)
- ATP8A1 (ATPase phospholipid transporting 8A1)
- PLTP (phospholipid transfer protein)
- PCTP (phosphatidylcholine transfer protein)
- PLA2G2E (phospholipase A2 group IIE)
- PLA2G3 (phospholipase A2 group III)
- PLSCR1 (phospholipid scramblase 1)
- ATP11C (ATPase phospholipid transporting 11C (ATP11C blood group))
- LCAT (lecithin-cholesterol acyltransferase)
- ATP8B3 (ATPase phospholipid transporting 8B3)
- ATP11B (ATPase phospholipid transporting 11B (putative))
- PLA2G5 (phospholipase A2 group V)
- ATP10B (ATPase phospholipid transporting 10B (putative))
- ATP8B2 (ATPase phospholipid transporting 8B2)
- LPCAT1 (lysophosphatidylcholine acyltransferase 1)
- PLSCR5 (phospholipid scramblase family member 5)
- PLA2G1B (phospholipase A2 group IB)
- SGMS2 (sphingomyelin synthase 2)
- CHPT1 (choline phosphotransferase 1)
- LPCAT3 (lysophosphatidylcholine acyltransferase 3)
- PLA2G10 (phospholipase A2 group X)
- PLSCR2 (phospholipid scramblase 2)
- PLD4 (phospholipase D family member 4)
- ATP8B1 (ATPase phospholipid transporting 8B1)
